Primary Congenital Glaucoma 3, E
Rattus norvegicus, Rat Genome Database disease ontology annotations

Identifier: DOID:9005164
Synonyms: GLC3E; primary congenital glaucoma-3E
Parent terms: is a primary congenital glaucoma
Evidence codes: ISO sequence orthology

Genes annotated directly (1):
- Tek (TEK receptor tyrosine kinase): ISO from OMIM; ISO from ClinVar PMID:25741868
